Organism: Homo sapiens
Source: Harmonizome dataset HMDB Metabolites of Enzymes
Set type: metabolite
Association: protein-metabolite associations by manual literature curation
Measurement: association by literature curation

Genes (34):
- MOGAT2 (monoacylglycerol O-acyltransferase 2)
- APOA5 (apolipoprotein A5)
- CPT2 (carnitine palmitoyltransferase 2)
- LIPF (lipase F, gastric type)
- PNPLA4 (patatin like domain 4, phospholipase and triacylglycerol lipase)
- DGAT2 (diacylglycerol O-acyltransferase 2)
- MOGAT1 (monoacylglycerol O-acyltransferase 1)
- DGAT1 (diacylglycerol O-acyltransferase 1)
- CPT1B (carnitine palmitoyltransferase 1B)
- CPT1A (carnitine palmitoyltransferase 1A)
- LIPC (lipase C, hepatic type)
- P4HB (prolyl 4-hydroxylase subunit beta)
- LPL (lipoprotein lipase)
- APOA4 (apolipoprotein A4)
- PNLIPRP1 (pancreatic lipase related protein 1)
- SLC27A1 (solute carrier family 27 member 1)
- LIPE (lipase E, hormone sensitive type)
- MTTP (microsomal triglyceride transfer protein)
- APOA1 (apolipoprotein A1)
- PLB1 (phospholipase B1)
- CEL (carboxyl ester lipase)
- MOGAT3 (monoacylglycerol O-acyltransferase 3)
- APOE (apolipoprotein E)
- LIPG (lipase G, endothelial type)
- PNPLA3 (patatin like domain 3, 1-acylglycerol-3-phosphate O-acyltransferase)
- MGLL (monoglyceride lipase)
- LIPA (lipase A, lysosomal acid type)
- PNLIPRP2 (pancreatic lipase related protein 2 (gene/pseudogene))
- APOC3 (apolipoprotein C3)
- PNLIP (pancreatic lipase)
- CES1 (carboxylesterase 1)
- CETP (cholesteryl ester transfer protein)
- CD36 (CD36 molecule (CD36 blood group))
- APOB (apolipoprotein B)

Set: TG(22:0/20:2n6/20:3n6)
Link: http://www.hmdb.ca/metabolites/HMDB46694
